# protein/peptide distribution: increased duration

Organism: Saccharomyces cerevisiae S288C
Source: Saccharomyces Genome Database phenotype annotations

The location(s) where the specified protein is found within the cell.

Genes whose perturbation gives this phenotype (1):
- CDC48 (AAA family ATPase CDC48): conditional, classical genetics, elevated temperature (37°C), slight increase in ER membrane association of both Ufd1p and Npl4p PMID:11733065
